Organism: Mus musculus
Source: Mouse Genome Informatics, Mammalian Phenotype annotations of single-gene genotypes

Genes whose perturbation gives this phenotype (56):
- Adam17 (a disintegrin and metallopeptidase domain 17): Adam17<m1Btlr>/Adam17<m1Btlr> PMID:21041656
- Apba3 (amyloid beta precursor protein binding family A member 3): Apba3<tm1.2Ski>/Apba3<tm1.2Ski> PMID:21778228
- Arid5a (AT-rich interaction domain 5A): Arid5a<tm1Rnis>/Arid5a<tm1Rnis> PMID:23676272
- Bbs12 (Bardet-Biedl syndrome 12): Bbs12<tm1.1Vmar>/Bbs12<tm1.1Vmar> PMID:22958920
- C3 (complement component 3): C3<tm1Crr>/C3<tm1Crr> PMID:19620784
- Cd14 (CD14 antigen): Cd14<tm1Smg>/Cd14<tm1Smg> PMID:8612135
- Cd19 (CD19 antigen): Cd19<tm1Tft>/Cd19<tm1Tft> PMID:18467694
- Cd44 (CD44 antigen): Cd44<tm1Mak>/Cd44<tm1Mak> PMID:19901064
- Clic4 (chloride intracellular channel 4): Clic4<tm1.1Aidi>/Clic4<tm1.1Aidi> PMID:21469130
- Enpp2 (ectonucleotide pyrophosphatase/phosphodiesterase 2): Enpp2<tm1Lex>/Enpp2<+>
- F3 (coagulation factor III, tissue factor): F3<tm1.1Dwr>/F3<tm1.1Dwr> PMID:15215187
- Ffar2 (free fatty acid receptor 2): Ffar2<tm2Lex>/Ffar2<tm2Lex> PMID:19917676
- Foxn1 (forkhead box N1): Foxn1<nu>/Foxn1<nu> PMID:9820556
- Foxo1 (forkhead box O1): Foxo1<tm2.1Dac>/Foxo1<tm2.1Dac> PMID:22055502
- Hectd3 (HECT domain E3 ubiquitin protein ligase 3): Hectd3<tm1Lex>/Hectd3<tm1Lex> PMID:29920190
- Ifi204 (interferon activated gene 204): Ifi204<tm1.1Cjul>/Ifi204<tm1.1Cjul> PMID:29472103
- Ifi35 (interferon-induced protein 35): Ifi35<em1Hhl>/Ifi35<em1Hhl> PMID:29038465
- Ifit2 (interferon-induced protein with tetratricopeptide repeats 2): Ifit2<tm1.1Ebsb>/Ifit2<tm1.1Ebsb> PMID:24014876
- Ifngr1 (interferon gamma receptor 1): Ifngr1<tm1Agt>/Ifngr1<tm1Agt> PMID:8163930
- Il22 (interleukin 22): Il22<tm1.1Lex>/Il22<tm1.1Lex> PMID:22038916
- Il6ra (interleukin 6 receptor, alpha): Il6ra<tm1.2Jcbr>/Il6ra<tm1.2Jcbr> PMID:22467660
- Irak2 (interleukin-1 receptor-associated kinase 2): Irak2<tm1Jth>/Irak2<tm1Jth> PMID:19224918
- Irak4 (interleukin-1 receptor-associated kinase 4): Irak4<tm1Yeh>/Irak4<tm1Yeh> PMID:11923871; Irak4<tm1Lix>/Irak4<tm1Lix> PMID:17470642
- Irf5 (interferon regulatory factor 5): Irf5<tm1Ttg>/Irf5<tm1Ttg> PMID:15665823
- Lacc1 (laccase domain containing 1): Lacc1<tm1a(KOMP)Wtsi>/Lacc1<tm1a(KOMP)Wtsi> PMID:27478939
- Lep (leptin): Lep<ob>/Lep<ob> PMID:12107823
- Lrrc19 (leucine rich repeat containing 19): Lrrc19<tm1Ryag>/Lrrc19<tm1Ryag> PMID:25026888
- Lrrc8e (leucine rich repeat containing 8 family, member E): Lrrc8e<em1Bcgen>/Lrrc8e<em1Bcgen> PMID:32277911
- Mapkapk2 (MAP kinase-activated protein kinase 2): Mapkapk2<tm1Mgl>/Mapkapk2<tm1Mgl> PMID:10559880; Mapkapk2<tm1.2Gkl>/Mapkapk2<tm1.2Gkl> PMID:29844172
- Mbl1 (mannose-binding lectin (protein A) 1): Mbl1<tm1Kata>/Mbl1<tm1Kata> PMID:12270724
- Mcpt1 (mast cell protease 1): Mcpt1<tm1Hrpm>/Mcpt1<tm1Hrpm> PMID:15236182
- Mif (macrophage migration inhibitory factor (glycosylation-inhibiting factor)): Mif<tm1Dvd>/Mif<tm1Dvd> PMID:9892616
- Ms4a7 (membrane-spanning 4-domains, subfamily A, member 7): Ms4a7<em1.1Jddl>/Ms4a7<em1.1Jddl> PMID:38478630
- Msmp (microseminoprotein, prostate associated): Msmp<em1Jzx>/Msmp<em1Jzx> PMID:31813573
- Mstn (myostatin): Mstn<lean>/Mstn<lean> PMID:19208906
- Myd88 (myeloid differentiation primary response gene 88): Myd88<tm1Aki>/Myd88<tm1Aki> PMID:18641654
- Nfkbib (nuclear factor of kappa light polypeptide gene enhancer in B cells inhibitor, beta): Nfkbib<tm1Bal>/Nfkbib<tm1Bal> PMID:20740013
- Nkg7 (natural killer cell group 7 sequence): Nkg7<tm1.1(KOMP)Vlcg>/Nkg7<tm1.1(KOMP)Vlcg> PMID:32839608
- Nmi (N-myc (and STAT) interactor): Nmi<em1Hhl>/Nmi<em1Hhl> PMID:29038465
- Npy1r (neuropeptide Y receptor Y1): Npy1r<tm1.1Wpg>/Npy1r<tm1.1Wpg> PMID:16330815
- Parp1 (poly (ADP-ribose) polymerase family, member 1): Parp1<tm2Zqw>/Parp1<tm2Zqw> PMID:15489954
- Peli1 (pellino 1): Peli1<tm1Tigm>/Peli1<tm1Tigm> PMID:19734906
- Pilrb1 (paired immunoglobin-like type 2 receptor beta 1): Pilrb1<tm1Pgh>/Pilrb1<tm1Pgh> PMID:20065029
- Prkce (protein kinase C, epsilon): Prkce<tm1Bsca>/Prkce<tm1Bsca> PMID:11696589
- Rhbdf2 (rhomboid 5 homolog 2): Rhbdf2<tm1Mak>/Rhbdf2<tm1Mak> PMID:22246778; Rhbdf2<tm1.1Mfm>/Rhbdf2<tm1.1Mfm> PMID:22246777
- S100a9 (S100 calcium binding protein A9 (calgranulin B)): S100a9<tm1Nck>/S100a9<tm1Nck> PMID:17767165
- Sgms1 (sphingomyelin synthase 1): Sgms1<tm1Jia>/Sgms1<tm1Jia> PMID:22580896
- Siglec1 (sialic acid binding Ig-like lectin 1, sialoadhesin): Siglec1<tm1Croc>/Siglec1<tm1Croc> PMID:22851711; Siglec1<tm2.1Croc>/Siglec1<tm2.1Croc> PMID:22851711
- Snx8 (sorting nexin 8): Snx8<tm1Hbsh>/Snx8<tm1Hbsh> PMID:29180417
- Sra1 (steroid receptor RNA activator 1): Sra1<tm1a(EUCOMM)Hmgu>/Sra1<tm1a(EUCOMM)Hmgu> PMID:24675075
- Thbd (thrombomodulin): Thbd<tm1Wlr>/Thbd<tm1Wlr> PMID:11557684
- Ticam1 (TIR domain containing adaptor molecule 1): Ticam1<Lps2>/Ticam1<Lps2> PMID:12935356; Ticam1<tm1Aki>/Ticam1<tm1Aki> PMID:17312165
- Tlr2 (toll-like receptor 2): Tlr2<tm1Aki>/Tlr2<tm1Aki> PMID:16980352; Tlr2<tm1Kir>/Tlr2<tm1Kir> PMID:20407745
- Tnf: Tnf<tm1Ljo>/Tnf<tm1Ljo> PMID:15664162; Tnf<tm1Gkl>/Tnf<tm1Gkl> PMID:15664162; Tnf<tm3Gkl>/Tnf<tm3Gkl> PMID:16983719
- Tradd (TNFRSF1A-associated via death domain): Tradd<tm1.1Mpa>/Tradd<tm1.1Mpa> PMID:18641654
- Zdhhc1 (zinc finger, DHHC domain containing 1): Zdhhc1<tm1Yyiw>/Zdhhc1<tm1Yyiw> PMID:25299331

Phenotype: decreased circulating tumor necrosis factor level
reduction in the amount in the blood of a serum glycoprotein produced by activated macrophages and NK cells and involved in initiating local inflammatory responses, particularly by its action on the endothelium of local blood vessels; its actions result in increased vascular permeability and induction of expression of adhesion molecules on the endothelium
Identifier: MP:0008554
Synonyms: decreased circulating cachectin level; decreased circulating TNF level; decreased circulating TNFA level; decreased circulating tumor necrosis factor alpha level; decreased circulating tumour necrosis factor alpha level; decreased circulating tumour necrosis factor level
Parent terms: is a abnormal circulating tumor necrosis factor level; is a decreased circulating cytokine level
